Structure: embryonic leading edge cell primordium
Species: Drosophila melanogaster
Database: Alliance of Genome Resources curated wild-type expression
Identifier: FBbt:00005475
Parent terms: is a dorsal ectoderm derivative; is a multicellular structure; part of late extended germ band embryo; part of dorsal closure embryo

Genes expressed here (13):
- Sarm (Sterile alpha and Armadillo motif): (embryonic stage 12, RNA in situ); (embryonic stage 11, RNA in situ)
- DAAM (Dishevelled Associated Activator of Morphogenesis): (embryonic stage 11, RNA in situ); (embryonic stage 12, RNA in situ)
- CG4829 (uncharacterized protein): (embryonic stage 11, RNA in situ); (embryonic stage 12, RNA in situ)
- beat-IIIc (beaten path IIIc): (embryonic stage 12, RNA in situ); (embryonic stage 11, RNA in situ)
- Unc-115a (Uncoordinated 115a): (embryonic stage 11, RNA in situ); (embryonic stage 12, RNA in situ)
- al (aristaless): (embryonic stage 12, RNA in situ); (embryonic stage 11, RNA in situ)
- CG4199 (uncharacterized protein): (embryonic stage 11, RNA in situ); (embryonic stage 12, RNA in situ)
- Unc-115b (Uncoordinated 115b): (embryonic stage 11, RNA in situ); (embryonic stage 12, RNA in situ)
- comm2 (comm2): (embryonic stage 11, RNA in situ); (embryonic stage 12, RNA in situ)
- Wnt4 (Wnt oncogene analog 4): (embryonic stage 11, RNA in situ); (embryonic stage 12, RNA in situ)
- tup (tailup): (embryonic stage 12, RNA in situ); (embryonic stage 11, RNA in situ)
- sick (sickie): (embryonic stage 12, RNA in situ); (embryonic stage 11, RNA in situ)
- CG1146 (uncharacterized protein): (embryonic stage 12, RNA in situ); (embryonic stage 11, RNA in situ)
